Organism: Homo sapiens
Source: miEAA, GO Annotations indirect mature

microRNAs (289):
hsa-miR-6784-3p, hsa-miR-6809-3p, hsa-miR-490-3p, hsa-miR-6080, hsa-miR-19a-3p, hsa-miR-32-5p, hsa-miR-99a-3p, hsa-miR-634, hsa-miR-6727-3p, hsa-miR-4776-3p, hsa-miR-762, hsa-miR-5089-5p, hsa-miR-6747-3p, hsa-miR-670-3p, hsa-miR-4640-5p, hsa-miR-6869-5p, hsa-miR-6515-3p, hsa-miR-302a-3p, hsa-miR-520b-3p, hsa-miR-1587, hsa-miR-373-3p, hsa-miR-190a-3p, hsa-miR-26a-5p, hsa-miR-3686, hsa-miR-4731-5p,
hsa-miR-130a-3p, hsa-miR-3191-5p, hsa-miR-6829-5p, hsa-miR-5589-5p, hsa-miR-624-5p, hsa-miR-3152-5p, hsa-miR-1277-5p, hsa-miR-1226-3p, hsa-miR-124-3p, hsa-miR-1227-5p, hsa-miR-885-5p, hsa-miR-6845-5p, hsa-miR-5582-3p, hsa-miR-5007-5p, hsa-miR-27a-3p, hsa-miR-92a-3p, hsa-miR-7-5p, hsa-miR-6849-3p, hsa-miR-1236-3p, hsa-miR-8076, hsa-miR-548e-3p, hsa-miR-24-2-5p, hsa-miR-6829-3p, hsa-miR-940, hsa-miR-149-3p,
hsa-miR-33b-3p, hsa-miR-3122, hsa-miR-548p, hsa-miR-30b-3p, hsa-miR-30c-5p, hsa-miR-4290, hsa-miR-128-1-5p, hsa-miR-4778-5p, hsa-miR-1304-5p, hsa-miR-520d-3p, hsa-miR-301b-3p, hsa-miR-2467-3p, hsa-miR-6504-3p, hsa-miR-5571-3p, hsa-miR-4284, hsa-miR-613, hsa-miR-603, hsa-miR-4659a-5p, hsa-miR-1292-3p, hsa-miR-302d-3p, hsa-miR-99b-3p, hsa-miR-150-5p, hsa-miR-20b-3p, hsa-miR-6866-5p, hsa-miR-33a-3p,
hsa-miR-5011-5p, hsa-miR-302b-3p, hsa-miR-135a-5p, hsa-miR-619-5p, hsa-miR-618, hsa-miR-4294, hsa-miR-7152-5p, hsa-miR-6881-3p, hsa-miR-4257, hsa-miR-6513-5p, hsa-miR-4740-3p, hsa-miR-4753-3p, hsa-miR-26b-5p, hsa-miR-4635, hsa-miR-548f-3p, hsa-miR-218-5p, hsa-miR-186-3p, hsa-miR-3198, hsa-miR-302e, hsa-miR-4726-5p, hsa-miR-4722-3p, hsa-miR-877-3p, hsa-miR-3620-5p, hsa-miR-129-5p, hsa-miR-181b-3p,
hsa-miR-8485, hsa-miR-7977, hsa-miR-384, hsa-miR-526b-5p, hsa-miR-6785-5p, hsa-miR-130b-5p, hsa-miR-498-5p, hsa-miR-17-5p, hsa-miR-4659b-5p, hsa-miR-924, hsa-miR-601, hsa-miR-4692, hsa-miR-6836-3p, hsa-miR-4682, hsa-miR-3137, hsa-miR-20a-5p, hsa-miR-4424, hsa-miR-1273h-5p, hsa-miR-6791-3p, hsa-miR-6780a-5p, hsa-miR-520e-3p, hsa-miR-650, hsa-miR-500b-3p, hsa-miR-135b-5p, hsa-miR-106a-5p,
hsa-miR-6509-3p, hsa-miR-3689c, hsa-miR-2861, hsa-miR-3192-5p, hsa-miR-4436b-5p, hsa-miR-4768-5p, hsa-miR-24-1-5p, hsa-miR-548ar-3p, hsa-miR-3179, hsa-miR-4498, hsa-miR-6788-5p, hsa-miR-520g-3p, hsa-miR-6808-5p, hsa-miR-378a-5p, hsa-miR-6086, hsa-miR-383-3p, hsa-miR-4741, hsa-miR-4492, hsa-miR-4537, hsa-miR-377-5p, hsa-miR-3074-5p, hsa-miR-93-5p, hsa-miR-6893-5p, hsa-miR-520h, hsa-miR-6873-3p,
hsa-miR-627-3p, hsa-miR-130b-3p, hsa-miR-3663-3p, hsa-miR-3158-5p, hsa-miR-6799-5p, hsa-miR-19b-1-5p, hsa-miR-92b-3p, hsa-miR-512-3p, hsa-miR-4786-5p, hsa-miR-33a-5p, hsa-miR-4514, hsa-miR-6722-5p, hsa-miR-335-5p, hsa-miR-4774-3p, hsa-miR-372-3p, hsa-miR-578, hsa-miR-7151-3p, hsa-miR-181d-3p, hsa-miR-1207-5p, hsa-miR-4747-5p, hsa-miR-3689b-3p, hsa-miR-128-2-5p, hsa-miR-6864-3p, hsa-miR-1827, hsa-miR-450a-1-3p,
hsa-miR-6165, hsa-miR-2116-3p, hsa-miR-411-5p, hsa-miR-6746-5p, hsa-miR-3913-5p, hsa-miR-302c-3p, hsa-miR-3666, hsa-miR-6862-3p, hsa-miR-4295, hsa-miR-6765-5p, hsa-miR-4263, hsa-miR-1238-3p, hsa-miR-520c-3p, hsa-miR-519d-3p, hsa-miR-4675, hsa-miR-5590-5p, hsa-miR-454-3p, hsa-miR-4452, hsa-miR-887-5p, hsa-miR-6779-5p, hsa-miR-6771-3p, hsa-miR-4771, hsa-miR-4783-5p, hsa-miR-4438, hsa-miR-1470,
hsa-miR-767-5p, hsa-miR-181a-2-3p, hsa-miR-4742-3p, hsa-miR-5001-5p, hsa-miR-769-5p, hsa-miR-4293, hsa-miR-5001-3p, hsa-miR-4691-5p, hsa-miR-6516-5p, hsa-miR-4728-5p, hsa-miR-106b-5p, hsa-miR-653-3p, hsa-miR-1289, hsa-miR-3689a-3p, hsa-miR-502-5p, hsa-miR-6882-5p, hsa-miR-4714-3p, hsa-miR-6499-3p, hsa-miR-1911-5p, hsa-miR-1200, hsa-miR-548az-3p, hsa-miR-4420, hsa-miR-3200-5p, hsa-miR-2278, hsa-miR-4656,
hsa-miR-2682-3p, hsa-miR-6823-5p, hsa-miR-6511a-5p, hsa-miR-6833-3p, hsa-miR-24-3p, hsa-miR-6792-3p, hsa-miR-3124-3p, hsa-miR-4671-3p, hsa-miR-5196-5p, hsa-miR-7106-5p, hsa-miR-1976, hsa-miR-3664-5p, hsa-miR-6883-5p, hsa-miR-3202, hsa-miR-499b-5p, hsa-miR-301a-3p, hsa-miR-33b-5p, hsa-miR-6083, hsa-miR-4309, hsa-miR-6781-3p, hsa-miR-26b-3p, hsa-miR-4279, hsa-miR-19b-2-5p, hsa-miR-3672, hsa-miR-4502,
hsa-miR-6501-3p, hsa-miR-6762-5p, hsa-miR-520a-3p, hsa-miR-548a-3p, hsa-miR-3123, hsa-miR-20b-5p, hsa-miR-3919, hsa-miR-7151-5p, hsa-miR-3682-3p, hsa-miR-526b-3p, hsa-miR-30c-1-3p, hsa-miR-1305, hsa-miR-128-3p, hsa-miR-6817-3p, hsa-miR-181b-2-3p, hsa-miR-7110-3p, hsa-miR-6506-5p, hsa-miR-4530, hsa-miR-6771-5p, hsa-miR-3135b, hsa-miR-7851-3p, hsa-miR-30c-2-3p, hsa-miR-4763-3p, hsa-miR-148a-5p, hsa-miR-19a-5p,
hsa-miR-224-5p, hsa-miR-431-5p, hsa-miR-6778-3p, hsa-miR-1910-3p, hsa-miR-30e-5p, hsa-miR-5693, hsa-miR-4326, hsa-miR-6749-3p, hsa-miR-455-3p, hsa-miR-922, hsa-miR-3612, hsa-miR-7975, hsa-miR-558, hsa-miR-27b-3p

microRNA set: cholesterol transfer activity (GO:0120020)
